Organism: Homo sapiens
Source: Enrichr library BioPlex 2017
Set type: proteins that physically interact with the named protein or belong to its complex
Resource: http://bioplex.hms.harvard.edu/

Genes (32):
- C1orf122 (chromosome 1 open reading frame 122)
- CAVIN1 (caveolae associated protein 1)
- CCHCR1 (coiled-coil alpha-helical rod protein 1)
- EIPR1 (EARP complex and GARP complex interacting protein 1)
- EXOC4 (exocyst complex component 4)
- FAAP100 (FA core complex associated protein 100)
- ITPR3 (inositol 1,4,5-trisphosphate receptor type 3)
- MACF1 (microtubule actin crosslinking factor 1)
- NDE1 (nudE neurodevelopment protein 1)
- NDEL1 (nudE neurodevelopment protein 1 like 1)
- RASSF7 (Ras association domain family member 7)
- RNF20 (ring finger protein 20)
- RNF40 (ring finger protein 40)
- SGF29 (SAGA complex associated factor 29)
- SKA1 (spindle and kinetochore associated complex subunit 1)
- SMTNL2 (smoothelin like 2)
- SPC25 (SPC25 component of NDC80 kinetochore complex)
- STRN4 (striatin 4)
- STX12 (syntaxin 12)
- STX18 (syntaxin 18)
- STX5 (syntaxin 5)
- STX7 (syntaxin 7)
- STXBP5 (syntaxin binding protein 5)
- TACC3 (transforming acidic coiled-coil containing protein 3)
- TRAF3 (TNF receptor associated factor 3)
- TRAF6 (TNF receptor associated factor 6)
- TRIM62 (tripartite motif containing 62)
- TRPM7 (transient receptor potential cation channel subfamily M member 7)
- VAMP7 (vesicle associated membrane protein 7)
- VPS50 (VPS50 subunit of EARP/GARPII complex)
- VPS51 (VPS51 subunit of GARP complex)
- VPS53 (VPS53 subunit of GARP complex)

Set: SNAP29
